microRNA set: NPLOC4
Species: Homo sapiens
Database: miEAA, NPInter precursor

microRNAs (3):
hsa-mir-320a, hsa-mir-30c-1, hsa-mir-32
